Organism: Homo sapiens
Source: Alliance of Genome Resources disease annotations
Evidence codes: IAGP association of genotype and phenotype

Associated genes (1):
- PAX6 (paired box 6): implicated, IAGP

Disease: foveal hypoplasia 1
A retinal disease characterized by foveal hypoplasia with decreased visual acuity, nystagmus and lack of aniridia that has material basis in heterozygous mutation in the PAX6 gene on chromosome 11p13.
Identifier: DOID:0070530
Synonyms: FOVEAL HYPOPLASIA 1 WITH OR WITHOUT ANTERIOR SEGMENT ANOMALIES; foveal hypoplasia 1 with or without anterior segment anomalies and/or cataract; Foveal Hypoplasia and Presenile Cataract Syndrome; Foveal hypoplasia, congenital nystagmus, corneal pannus, and presenile cataracts; foveal hypoplasia, presenile cataract; foveal hypoplasia with or without anterior segment anomalies
Parent terms: is a autosomal dominant disease; is a syndrome; is a corneal dystrophy; is a retinal disease; is a cataract; is a Foveal Hypoplasia
